# preweaning lethality, incomplete penetrance (part 2 of 2)

Organism: Mus musculus
Source: Mouse Genome Informatics, Mammalian Phenotype annotations of single-gene genotypes
Further genes annotated only to more specific terms: 1419

the appearance of lower than Mendelian ratios of organisms of a given genotype due to death of some, but not all of the organisms between fertilization and weaning age (Mus: approximately 3-4 weeks of age)

Genes whose perturbation gives this phenotype, continued:
- Sik1: Sik1<tm1.2Berd>/Sik1<tm1.2Berd> PMID:26844205
- Cpa3: Cpa3<tm1.1(KOMP)Vlcg>/Cpa3<tm1.1(KOMP)Vlcg>
- Irf2bpl: Irf2bpl<em1(IMPC)Bay>/Irf2bpl<em1(IMPC)Bay>; Irf2bpl<em2(IMPC)Bay>/Irf2bpl<em2(IMPC)Bay>
- Casp8: Casp8<em1(IMPC)Ccpcz>/Casp8<em1(IMPC)Ccpcz>
- Klhl40: Klhl40<em1(IMPC)J>/Klhl40<em1(IMPC)J>
- Srek1: Srek1<em1(IMPC)J>/Srek1<em1(IMPC)J>
- Chkb: Chkb<em1(IMPC)Bay>/Chkb<em1(IMPC)Bay>
- Cdkn2aip: Cdkn2aip<em1(IMPC)J>/Cdkn2aip<em1(IMPC)J>
- Taco1: Taco1<em1(IMPC)J>/Taco1<em1(IMPC)J>
- Tshz2: Tshz2<em1(IMPC)Bay>/Tshz2<em1(IMPC)Bay>
- Reln: Reln<em1(IMPC)Mbp>/Reln<em1(IMPC)Mbp>
- Spint1: Spint1<tm1b(EUCOMM)Wtsi>/Spint1<+>
- Kbtbd13: Kbtbd13<em1(IMPC)J>/Kbtbd13<em1(IMPC)J>
- Poc5: Poc5<em1(IMPC)Tcp>/Poc5<em1(IMPC)Tcp>
- BC031181 (cDNA sequence BC031181): BC031181<em1(IMPC)Bay>/BC031181<em1(IMPC)Bay>
- Polr3gl (polymerase (RNA) III (DNA directed) polypeptide G like): Polr3gl<em1(IMPC)Bay>/Polr3gl<em1(IMPC)Bay>
- Eml4: Eml4<em1(IMPC)J>/Eml4<em1(IMPC)J>
- Ikzf2: Ikzf2<tm1Kast>/Ikzf2<tm1Kast> PMID:19620299
- Anks1: Anks1<em1(IMPC)Bay>/Anks1<em1(IMPC)Bay>
- Adamts9: Adamts9<tm1b(KOMP)Wtsi>/Adamts9<tm1b(KOMP)Wtsi>
- Npc1: Npc1<tm1b(EUCOMM)Hmgu>/Npc1<tm1b(EUCOMM)Hmgu>
- Igf2r (insulin-like growth factor 2 receptor): Igf2r<tm1.1(IGF2R)Arte>/Igf2r<+> PMID:23468951
- Smurf2: Smurf2<tm1b(EUCOMM)Wtsi>/Smurf2<tm1b(EUCOMM)Wtsi>
- Ppdpf: Ppdpf<tm1.1(KOMP)Mbp>/Ppdpf<tm1.1(KOMP)Mbp>
- Lrrc8c: Lrrc8c<em1(IMPC)Mbp>/Lrrc8c<em1(IMPC)Mbp>
- Pdzk1 (PDZ domain containing 1): Pdzk1<tm2b(EUCOMM)Wtsi>/Pdzk1<tm2b(EUCOMM)Wtsi>
- Adcy3: Adcy3<tm1a(EUCOMM)Wtsi>/Adcy3<tm1a(EUCOMM)Wtsi>
- Slirp: Slirp<tm1.2Pjle>/Slirp<tm1.2Pjle> PMID:23976951
- Kpna7 (karyopherin subunit alpha 7): Kpna7<tm1.1Sgao>/Kpna7<tm1.1Sgao> PMID:20699224; Kpna7<tm1.1Sgao>/Kpna7<+> PMID:20699224
- Zmynd11: Zmynd11<em1(IMPC)Wtsi>/Zmynd11<em1(IMPC)Wtsi>
- Gxylt1: Gxylt1<em1(IMPC)Bay>/Gxylt1<em1(IMPC)Bay>
- Zfp276: Zfp276<em1(IMPC)J>/Zfp276<em1(IMPC)J>
- Pde1c (phosphodiesterase 1C): Pde1c<em1(IMPC)Bay>/Pde1c<em1(IMPC)Bay>
- Usf3: Usf3<tm2b(EUCOMM)Wtsi>/Usf3<tm2b(EUCOMM)Wtsi>
- Dcun1d3: Dcun1d3<em1(IMPC)Wtsi>/Dcun1d3<em1(IMPC)Wtsi>
- Hoxb13 (homeobox B13): Hoxb13<tm1b(KOMP)Wtsi>/Hoxb13<tm1b(KOMP)Wtsi>
- Zc3h11d (zinc finger CCCH-type containing 11D): 1700017N19Rik<em1(IMPC)J>/1700017N19Rik<em1(IMPC)J>
- Zbtb46: Zbtb46<tm1.1(KOMP)Vlcg>/Zbtb46<tm1.1(KOMP)Vlcg>
- Cep104: Cep104<em1(IMPC)Bay>/Cep104<em1(IMPC)Bay>
- Hacd3: Hacd3<em1(IMPC)Mbp>/Hacd3<em1(IMPC)Mbp>
- Ethe1: Ethe1<tm1b(EUCOMM)Wtsi>/Ethe1<tm1b(EUCOMM)Wtsi>
- Ust (uronyl-2-sulfotransferase): Ust<em1(IMPC)J>/Ust<em1(IMPC)J>
- Lrrfip1: Lrrfip1<tm1.1(KOMP)Wtsi>/Lrrfip1<tm1.1(KOMP)Wtsi>
- Gimap7 (GTPase, IMAP family member 7): Gimap7<em1(IMPC)Tcp>/Gimap7<em1(IMPC)Tcp>
- Capn7: Capn7<tm1Dgen>/Capn7<tm1Dgen>
- Rbl1: Rbl1<tm1b(EUCOMM)Hmgu>/Rbl1<tm1b(EUCOMM)Hmgu>
- Lrrk1: Lrrk1<tm1.1Mjff>/Lrrk1<tm1.1Mjff>
- Frrs1: Frrs1<tm1a(EUCOMM)Wtsi>/Frrs1<tm1a(EUCOMM)Wtsi>
- Vangl2 (VANGL planar cell polarity 2): Vangl2<Lp-2J>/Vangl2<+>
- Gys1: Gys1<em1(IMPC)Bay>/Gys1<em1(IMPC)Bay>
- Itfg2: Itfg2<em1(IMPC)J>/Itfg2<em1(IMPC)J>
- Kcnn2: Kcnn2<bc-3J>/Kcnn2<bc-3J> PMID:6949984
- Kalrn (kalirin, RhoGEF kinase): Kalrn<tm2.1Npl>/Kalrn<tm2.1Npl> PMID:23116210
- Smc6: Smc6<tm1Arln>/Smc6<tm1Arln> PMID:23518413
- Cfap53: Cfap53<em1(IMPC)Wtsi>/Cfap53<em1(IMPC)Wtsi> PMID:29539633
- Focad: Focad<em1(IMPC)Bay>/Focad<em1(IMPC)Bay>
- Emx1: Emx1<tm1.1(KOMP)Vlcg>/Emx1<tm1.1(KOMP)Vlcg>
- Alpk3: Alpk3<tm1b(EUCOMM)Hmgu>/Alpk3<tm1b(EUCOMM)Hmgu>
- Sult1a1: Sult1a1<em1(IMPC)Ccpcz>/Sult1a1<+>
- Hsd17b4: Hsd17b4<em1(IMPC)Tcp>/Hsd17b4<em1(IMPC)Tcp>
- Pgap6 (post-glycosylphosphatidylinositol attachment to proteins 6): Pgap6<em1(IMPC)Mbp>/Pgap6<em1(IMPC)Mbp>
- Mdk: Mdk<tm1.1(KOMP)Mbp>/Mdk<tm1.1(KOMP)Mbp>
- Golph3: Golph3<em1(IMPC)Tcp>/Golph3<em1(IMPC)Tcp>
- Cdc34: Cdc34<tm1.1(KOMP)Mbp>/Cdc34<tm1.1(KOMP)Mbp>
- Trib2: Trib2<tm1b(KOMP)Wtsi>/Trib2<tm1b(KOMP)Wtsi>
- Wtip (WT1 interacting protein): Wtip<tm1b(KOMP)Wtsi>/Wtip<tm1b(KOMP)Wtsi>
- Psg20 (pregnancy-specific beta-1-glycoprotein 20): Psg20<em1(IMPC)Wtsi>/Psg20<em1(IMPC)Wtsi>
- Ppfibp1: Ppfibp1<em1(IMPC)J>/Ppfibp1<em1(IMPC)J>
- Rassf8: Rassf8<tm1.1(KOMP)Vlcg>/Rassf8<tm1.1(KOMP)Vlcg>
- Ginm1: Ginm1<tm1b(EUCOMM)Wtsi>/Ginm1<tm1b(EUCOMM)Wtsi>
- Satb2: Satb2<tm1(cre)Vit>/Satb2<+> PMID:16960803
- Sirt1: Sirt1<tm1b(EUCOMM)Wtsi>/Sirt1<tm1b(EUCOMM)Wtsi>
- Slc38a2: Slc38a2<tm1a(KOMP)Wtsi>/Slc38a2<tm1a(KOMP)Wtsi>
- Casc3: Casc3<tm1.1(KOMP)Vlcg>/Casc3<tm1.1(KOMP)Vlcg>
- Aftph: Aftph<em1(IMPC)J>/Aftph<em1(IMPC)J>
- Ppp2cb: Ppp2cb<tm1b(EUCOMM)Hmgu>/Ppp2cb<tm1b(EUCOMM)Hmgu>
- Ncoa6: Ncoa6<em1(IMPC)J>/Ncoa6<em1(IMPC)J>
- Lyst: Lyst<tm1b(EUCOMM)Wtsi>/Lyst<tm1b(EUCOMM)Wtsi>
- Rnf5: Rnf5<tm1.1(KOMP)Vlcg>/Rnf5<tm1.1(KOMP)Vlcg>
- Acsl4: Acsl4<tm1a(EUCOMM)Wtsi>/Acsl4<tm1a(EUCOMM)Wtsi>
- Bbs7: Bbs7<tm1Vcs>/Bbs7<tm1Vcs> PMID:23572516; Bbs7<tm1b(EUCOMM)Wtsi>/Bbs7<tm1b(EUCOMM)Wtsi>
- Hpse2 (heparanase 2): Hpse2<em1(IMPC)J>/Hpse2<em1(IMPC)J>
- Evc2: Evc2<tm1.1Mis>/Evc2<tm1.1Mis> PMID:26219237
- Otud7a: Otud7a<em1(IMPC)Bay>/Otud7a<em1(IMPC)Bay>
- Rora: Rora<tm1b(EUCOMM)Wtsi>/Rora<tm1b(EUCOMM)Wtsi>
- Trp63: Trp63<tm3.2Aam>/Trp63<+> PMID:23775923
- Wwc2: Wwc2<em1(IMPC)Bay>/Wwc2<em1(IMPC)Bay>
- Tubb4b: Tubb4b<em1(IMPC)J>/Tubb4b<em1(IMPC)J>
- Man2b2: Man2b2<tm1b(KOMP)Wtsi>/Man2b2<tm1b(KOMP)Wtsi>
- Cyp2u1: Cyp2u1<tm1b(EUCOMM)Wtsi>/Cyp2u1<tm1b(EUCOMM)Wtsi>
- Ccdc134: Ccdc134<tm1a(KOMP)Wtsi>/Ccdc134<tm1a(KOMP)Wtsi>
- Jcad: Jcad<em1(IMPC)Bay>/Jcad<em1(IMPC)Bay>
- Agap1: Agap1<tm1a(EUCOMM)Wtsi>/Agap1<tm1a(EUCOMM)Wtsi>
- Ppp2r5c: Ppp2r5c<em1(IMPC)Mbp>/Ppp2r5c<em1(IMPC)Mbp>
- Sumo1: Sumo1<tm1.1(KOMP)Vlcg>/Sumo1<tm1.1(KOMP)Vlcg>
- Otud6b: Otud6b<tm1b(EUCOMM)Wtsi>/Otud6b<tm1b(EUCOMM)Wtsi>
- Usp3: Usp3<tm1a(EUCOMM)Wtsi>/Usp3<tm1a(EUCOMM)Wtsi>; Usp3<tm1b(EUCOMM)Wtsi>/Usp3<tm1b(EUCOMM)Wtsi>
- Gnao1: Gnao1<tm1Lbi>/Gnao1<tm1Lbi> PMID:9501252
- Creb3: Creb3<tm1.1(KOMP)Vlcg>/Creb3<tm1.1(KOMP)Vlcg>
- Dnaaf4: Dnaaf4<tm1b(EUCOMM)Hmgu>/Dnaaf4<tm1b(EUCOMM)Hmgu>
- Foxr1: Foxr1<em1(IMPC)Tcp>/Foxr1<em1(IMPC)Tcp>
- Elf3: Elf3<tm1b(KOMP)Wtsi>/Elf3<tm1b(KOMP)Wtsi>
- Szt2: Szt2<Gt(XH662)Byg>/Szt2<Gt(XH662)Byg> PMID:19624305
- Pdzd8: Pdzd8<tm1b(EUCOMM)Wtsi>/Pdzd8<tm1b(EUCOMM)Wtsi> PMID:35227461
- Vti1a: Vti1a<tm1.1(KOMP)Vlcg>/Vti1a<tm1.1(KOMP)Vlcg>
- Scn1b: Scn1b<em1(IMPC)H>/Scn1b<em1(IMPC)H>
- Zfp609: Zfp609<tm1b(EUCOMM)Hmgu>/Zfp609<tm1b(EUCOMM)Hmgu>
- Lmod1 (leiomodin 1 (smooth muscle)): Lmod1<em1(IMPC)J>/Lmod1<em1(IMPC)J>
- Fbxl4: Fbxl4<tm1.2Lrsn>/Fbxl4<tm1.2Lrsn> PMID:32525278
- Spta1: Spta1<sph-ha>/Spta1<sph-ha> PMID:6763106
- Hhatl: Hhatl<em1(IMPC)Mbp>/Hhatl<em1(IMPC)Mbp>
- B3galt2: B3galt2<tm1.1(KOMP)Vlcg>/B3galt2<tm1.1(KOMP)Vlcg>
- Vdac1: Vdac1<tm1b(EUCOMM)Wtsi>/Vdac1<tm1b(EUCOMM)Wtsi>
- Eppin: Eppin<em1(IMPC)Mbp>/Eppin<+>
- Riok2: Riok2<tm1b(KOMP)Wtsi>/Riok2<tm1b(KOMP)Wtsi>
- Wnt1: Wnt1<tm1b(EUCOMM)Wtsi>/Wnt1<tm1b(EUCOMM)Wtsi>
- Ubr2: Ubr2<tm1e.1(KOMP)Mbp>/Ubr2<tm1e.1(KOMP)Mbp>
- Zmiz1: Zmiz1<tm1Zsu>/Zmiz1<+> PMID:17967885
- Dlk1: Dlk1<em1(IMPC)Wtsi>/Dlk1<em1(IMPC)Wtsi>
- Lhx8: Lhx8<tm1Vpa>/Lhx8<tm1Vpa> PMID:15978004
- Rnf10: Rnf10<tm1b(KOMP)Wtsi>/Rnf10<tm1b(KOMP)Wtsi>
- Bach1: Bach1<tm1.1(KOMP)Vlcg>/Bach1<tm1.1(KOMP)Vlcg>
- Bbip1: Bbip1<tm1.1Gne>/Bbip1<tm1.1Gne> PMID:24316073; Bbip1<em1(IMPC)Ccpcz>/Bbip1<em1(IMPC)Ccpcz>
- Ctnnb1: Ctnnb1<Bfc>/Ctnnb1<+> PMID:21228006
- Pomc: Pomc<em1(IMPC)Rbrc>/Pomc<em1(IMPC)Rbrc>
- Adnp2: Adnp2<em3(IMPC)Tcp>/Adnp2<em3(IMPC)Tcp>
- Mlh1: Mlh1<tm1Lisk>/Mlh1<tm1Lisk> PMID:11940649
- Mboat7: Mboat7<tm1b(KOMP)Wtsi>/Mboat7<tm1b(KOMP)Wtsi>
- Pptc7: Pptc7<tm1b(EUCOMM)Hmgu>/Pptc7<tm1b(EUCOMM)Hmgu>
- Tal2: Tal2<em1(IMPC)H>/Tal2<em1(IMPC)H>
- Tchhl1: Tchhl1<em1(IMPC)Bay>/Tchhl1<em1(IMPC)Bay>
- Ccnb2: Ccnb2<tm1Thnt>/Ccnb2<tm1Thnt> PMID:9539739
- Fads1: Fads1<tm1.1(KOMP)Vlcg>/Fads1<tm1.1(KOMP)Vlcg>
- Slc38a3: Slc38a3<em1(IMPC)Bay>/Slc38a3<em1(IMPC)Bay>
- Phkb: Phkb<em1(IMPC)J>/Phkb<em1(IMPC)J>
- Gna11: Gna11<em1Mman>/Gna11<em1Mman> PMID:28194446; Gna11<em1Mman>/Gna11<+> PMID:28194446
- Arhgap31 (Rho GTPase activating protein 31): Arhgap31<em1(IMPC)Bay>/Arhgap31<em1(IMPC)Bay>
- Fer (FER tyrosine kinase): Fer<em1(IMPC)Tcp>/Fer<em1(IMPC)Tcp>
- Vax1: Vax1<tm1b(KOMP)Mbp>/Vax1<tm1b(KOMP)Mbp>
- Klf3: Klf3<tm1Merc>/Klf3<tm1Merc> PMID:23716600; Klf3<Gt(XS0187)Wtsi>/Klf3<Gt(XS0187)Wtsi> PMID:23874215; Klf3<Gt(CH0516)Wtsi>/Klf3<Gt(CH0516)Wtsi> PMID:23874215
- Gtpbp3: Gtpbp3<tm1a(KOMP)Wtsi>/Gtpbp3<tm1a(KOMP)Wtsi> PMID:29539633
- Cert1: Cert1<tm1a(KOMP)Wtsi>/Cert1<tm1a(KOMP)Wtsi> PMID:29539633
- Stambp: Stambp<tm1b(EUCOMM)Hmgu>/Stambp<tm1b(EUCOMM)Hmgu>
- Ak7 (adenylate kinase 7): Ak7<em1(IMPC)Ccpcz>/Ak7<em1(IMPC)Ccpcz>
- Mettl28: 2700097O09Rik<tm1.1(KOMP)Vlcg>/2700097O09Rik<tm1.1(KOMP)Vlcg>
- Lypd6 (LY6/PLAUR domain containing 6): Lypd6<tm1b(KOMP)Wtsi>/Lypd6<tm1b(KOMP)Wtsi>
- Nacc1 (nucleus accumbens associated 1, BEN and BTB (POZ) domain containing): Nacc1<tm1.1Jlwa>/Nacc1<tm1.1Jlwa> PMID:23922682
- Gabra1: Gabra1<tm1.1Geh>/Gabra1<tm1.1Geh> PMID:22812724
- Cyrib: Cyrib<tm1b(KOMP)Wtsi>/Cyrib<tm1b(KOMP)Wtsi>
- Cdc14a: Cdc14a<tm1e.1(EUCOMM)Hmgu>/Cdc14a<tm1e.1(EUCOMM)Hmgu>; Cdc14a<tm1a(EUCOMM)Hmgu>/Cdc14a<tm1a(EUCOMM)Hmgu> PMID:29293958; Cdc14a<tm1a(EUCOMM)Hmgu>/Cdc14a<tm1b(EUCOMM)Hmgu> PMID:29293958; 3 more
- Hsf1: Hsf1<tm1.1(KOMP)Vlcg>/Hsf1<tm1.1(KOMP)Vlcg>
- Ace: Ace<tm1Unc>/Ace<tm1Unc> PMID:7753170
- Ntmt1: Ntmt1<tm1(NCOM)Mfgc>/Ntmt1<tm1(NCOM)Mfgc> PMID:25843235
- Smoc1: Smoc1<tm1b(EUCOMM)Wtsi>/Smoc1<tm1b(EUCOMM)Wtsi>
- Poldip3: Poldip3<em1(IMPC)Bay>/Poldip3<em1(IMPC)Bay>
- Oasl1: Oasl1<tm1b(EUCOMM)Hmgu>/Oasl1<tm1b(EUCOMM)Hmgu>
- Tmem9b: Tmem9b<em1(IMPC)J>/Tmem9b<em1(IMPC)J>
- Glg1: Glg1<tm1a(KOMP)Wtsi>/Glg1<tm1a(KOMP)Wtsi>
- Smg8 (SMG8 nonsense mediated mRNA decay factor): Smg8<em1(IMPC)Bay>/Smg8<em1(IMPC)Bay>
- Pcif1 (phosphorylated CTD interacting factor 1): Pcif1<em1(IMPC)Bay>/Pcif1<em1(IMPC)Bay>
- Gusb: Gusb<em1(IMPC)Bay>/Gusb<em1(IMPC)Bay>
- Rbm34 (RNA binding motif protein 34): Rbm34<tm1b(EUCOMM)Hmgu>/Rbm34<tm1b(EUCOMM)Hmgu>
- Stox2: Stox2<tm2b(EUCOMM)Hmgu>/Stox2<tm2b(EUCOMM)Hmgu>
- Arhgef17: Arhgef17<em1(IMPC)Bay>/Arhgef17<em1(IMPC)Bay>
- Ptp4a3: Ptp4a3<tm1.1Geh>/Ptp4a3<tm1.1Geh> PMID:23555575
- Satb1: Satb1<tm1b(EUCOMM)Hmgu>/Satb1<tm1b(EUCOMM)Hmgu>
- Robo1: Robo1<em1(IMPC)Mbp>/Robo1<em1(IMPC)Mbp>
- Nono: Nono<Gt(YHA266)Byg>/Y PMID:31634484
- Ebf2: Ebf2<em1(IMPC)Mbp>/Ebf2<em1(IMPC)Mbp>
- Pdzrn3: Pdzrn3<em1(IMPC)J>/Pdzrn3<em1(IMPC)J>
- Eogt: Eogt<em1(IMPC)J>/Eogt<em1(IMPC)J>
- Eif4enif1: Eif4enif1<em1(IMPC)Tcp>/Eif4enif1<em1(IMPC)Tcp>
- Rbl2: Rbl2<tm1b(EUCOMM)Hmgu>/Rbl2<tm1b(EUCOMM)Hmgu>
- Rai2: Rai2<em1(IMPC)Bay>/Y
- Alx3: Alx3<tm1Hubr>/Alx3<tm1Hubr> PMID:20534379
- Ltn1: Ltn1<tm1b(EUCOMM)Hmgu>/Ltn1<tm1b(EUCOMM)Hmgu>
- B2m: B2m<tm1b(EUCOMM)Wtsi>/B2m<tm1b(EUCOMM)Wtsi>
- Tfap4: Tfap4<tm1.1(KOMP)Vlcg>/Tfap4<tm1.1(KOMP)Vlcg>
- Alox15: Alox15<tm1b(KOMP)Mbp>/Alox15<tm1b(KOMP)Mbp>
- Mcoln3: Mcoln3<Va>/Mcoln3<Va-J> PMID:4557539
- Spart: Spart<tm2b(EUCOMM)Hmgu>/Spart<tm2b(EUCOMM)Hmgu>
- Zfp652: Zfp652<em1(IMPC)J>/Zfp652<em1(IMPC)J>
- Rc3h1: Rc3h1<tm1.2Mass>/Rc3h1<tm1.2Mass> PMID:21844204
- Snd1: Snd1<em1(IMPC)Tcp>/Snd1<em1(IMPC)Tcp>
- Pcca: Pcca<em1(IMPC)Hmgu>/Pcca<em1(IMPC)Hmgu>
- Agpat1: Agpat1<tm1.1(KOMP)Vlcg>/Agpat1<tm1.1(KOMP)Vlcg>
- Zbed4: Zbed4<tm1.1(KOMP)Mbp>/Zbed4<tm1.1(KOMP)Mbp>
- Wdr45b: Wdr45b<em1(IMPC)Bay>/Wdr45b<em1(IMPC)Bay>
- Aff1: Aff1<Rob>/Aff1<+> PMID:12629167
- Flna: Flna<tm1.2Caw>/Flna<+> PMID:17172441
- Tat: Tat<em1(IMPC)J>/Tat<em1(IMPC)J>
- Ddah2: Ddah2<tm1.1(KOMP)Vlcg>/Ddah2<+>
- Sostdc1: Sostdc1<tm1.1(KOMP)Vlcg>/Sostdc1<tm1.1(KOMP)Vlcg>; Sostdc1<tm2Snd>/Sostdc1<tm2Snd> PMID:24789067
- Kdm5b: Kdm5b<em1(IMPC)Wtsi>/Kdm5b<em1(IMPC)Wtsi>
- Kdm2b: Kdm2b<tm1Nobu>/Kdm2b<tm1Nobu> PMID:21220025
- Arl8b: Arl8b<tm1.1(NCOM)Mfgc>/Arl8b<tm1.1(NCOM)Mfgc>
- Mettl5: Mettl5<em1Schne>/Mettl5<em1Schne> PMID:32217665; Mettl5<em1(IMPC)Hmgu>/Mettl5<em1(IMPC)Hmgu>
- Fbn1: Fbn1<em1(IMPC)H>/Fbn1<em1(IMPC)H>
- Mybphl: Mybphl<tm1a(KOMP)Wtsi>/Mybphl<tm1a(KOMP)Wtsi>; Mybphl<tm1b(KOMP)Wtsi>/Mybphl<tm1b(KOMP)Wtsi>
- Hnrnpab: Hnrnpab<tm2b(EUCOMM)Hmgu>/Hnrnpab<tm2b(EUCOMM)Hmgu>
- Rn7sk: Rn7sk<tm1.2Mfrye>/Rn7sk<tm1.2Mfrye> PMID:34620876
- Prkab1: Prkab1<tm1b(KOMP)Wtsi>/Prkab1<tm1b(KOMP)Wtsi>
- Snx27: Snx27<tm1b(KOMP)Wtsi>/Snx27<tm1b(KOMP)Wtsi>
- Ecm1: Ecm1<tm1b(EUCOMM)Hmgu>/Ecm1<tm1b(EUCOMM)Hmgu>
- Unk: Unk<tm1a(KOMP)Wtsi>/Unk<tm1a(KOMP)Wtsi>
- Kcnt1: Kcnt1<em1Pqt>/Kcnt1<em1Pqt> PMID:36173683
- Ngfr: Ngfr<tm1b(EUCOMM)Wtsi>/Ngfr<tm1b(EUCOMM)Wtsi>
- Arhgap33: Arhgap33<tm1b(KOMP)Wtsi>/Arhgap33<tm1b(KOMP)Wtsi>
- Actg1: Actg1<tm1.1(KOMP)Vlcg>/Actg1<tm1.1(KOMP)Vlcg>
- Fgb: Fgb<tm1.1(KOMP)Vlcg>/Fgb<tm1.1(KOMP)Vlcg>
- Arrdc2 (arrestin domain containing 2): Arrdc2<tm1b(EUCOMM)Wtsi>/Arrdc2<tm1b(EUCOMM)Wtsi>
- Chic2: Chic2<tm1b(EUCOMM)Wtsi>/Chic2<tm1b(EUCOMM)Wtsi>
- Fkbp4: Fkbp4<em1(IMPC)Mbp>/Fkbp4<em1(IMPC)Mbp>
- Rab40c: Rab40c<tm1b(KOMP)Wtsi>/Rab40c<tm1b(KOMP)Wtsi>
- Iqgap3: Iqgap3<em1(IMPC)Bay>/Iqgap3<em1(IMPC)Bay>
- Rb1: Rb1<tm1.2Gfk>/Rb1<tm1.2Gfk> PMID:16029419
- Trib1 (tribbles pseudokinase 1): Trib1<tm1b(KOMP)Wtsi>/Trib1<tm1b(KOMP)Wtsi>
- Sumf1: Sumf1<tm1b(KOMP)Wtsi>/Sumf1<tm1b(KOMP)Wtsi>
- Erbb3: Erbb3<tm1.1(ERBB3)Mul>/Erbb3<tm1.1(ERBB3)Mul> PMID:22665265
- Ampd2: Ampd2<tm1b(EUCOMM)Hmgu>/Ampd2<tm1b(EUCOMM)Hmgu>
- Poldip2: Poldip2<Gt(IST12080D9)Tigm>/Poldip2<Gt(IST12080D9)Tigm> PMID:23825363; Poldip2<tm1.2Kkgg>/Poldip2<tm1.2Kkgg> PMID:34928942
- Gngt2: Gngt2<em1(IMPC)Bay>/Gngt2<em1(IMPC)Bay>
- Tarbp1: Tarbp1<tm1b(EUCOMM)Hmgu>/Tarbp1<tm1b(EUCOMM)Hmgu>
- Canx: Canx<em1(IMPC)Ccpcz>/Canx<em1(IMPC)Ccpcz>
- Snap91: Snap91<em1(IMPC)H>/Snap91<em1(IMPC)H>
- Pygm: Pygm<em1(IMPC)J>/Pygm<em1(IMPC)J>
- Rrm1 (ribonucleotide reductase M1): Rrm1<tm1.1(NCOM)Mfgc>/Rrm1<tm1.1(NCOM)Mfgc>
- Tmie: Tmie<em1(IMPC)J>/Tmie<em1(IMPC)J>
- Hadhb: Hadhb<em1(IMPC)Bay>/Hadhb<em1(IMPC)Bay>
- Copb2: Copb2<em1Rstot>/Copb2<em2Rstot> PMID:29036432
- Dnaja2: Dnaja2<em1(IMPC)Mbp>/Dnaja2<em1(IMPC)Mbp>
- Hpdl: Hpdl<em1(IMPC)Mbp>/Hpdl<em1(IMPC)Mbp>
- Enho: Enho<tm1.1Butl>/Enho<tm1.1Butl> PMID:22318315; Enho<tm1.1Butl>/Enho<+> PMID:22318315
- Npr2: Npr2<em1(IMPC)H>/Npr2<em1(IMPC)H>
- Tulp4: Tulp4<em1(IMPC)Mbp>/Tulp4<em1(IMPC)Mbp>; Tulp4<tm1a(KOMP)Wtsi>/Tulp4<tm1a(KOMP)Wtsi> PMID:38115643
- Stx11: Stx11<em1(IMPC)Mbp>/Stx11<em1(IMPC)Mbp>
- Atp2b1: Atp2b1<tm1b(KOMP)Wtsi>/Atp2b1<tm1b(KOMP)Wtsi>
- S100a16 (S100 calcium binding protein A16): S100a16<em1(IMPC)J>/S100a16<em1(IMPC)J>
- Tgif1: Tgif1<tm1.1Caw>/Tgif1<tm1.1Caw> PMID:23459932
- Slc17a7 (solute carrier family 17 (sodium-dependent inorganic phosphate cotransporter), member 7): Slc17a7<em1(IMPC)H>/Slc17a7<em1(IMPC)H>
- Cacna1a: Cacna1a<Tg-5J>/Cacna1a<Tg-5J> PMID:18597946; Cacna1a<em1(IMPC)H>/Cacna1a<em1(IMPC)H>
- Diras2 (DIRAS family, GTP-binding RAS-like 2): Diras2<em1(IMPC)J>/Diras2<em1(IMPC)J>
- Baiap2: Baiap2<tm1b(KOMP)Wtsi>/Baiap2<tm1b(KOMP)Wtsi>
- Ift80: Ift80<tm1a(KOMP)Wtsi>/Ift80<tm1a(KOMP)Wtsi>
- Helz: Helz<em1(IMPC)Bay>/Helz<em1(IMPC)Bay>
- Ophn1: Ophn1<Wtgr>/Y
- Zfp266: Zfp266<tm1b(EUCOMM)Wtsi>/Zfp266<tm1b(EUCOMM)Wtsi>
- Hif1an: Hif1an<em1(IMPC)Mbp>/Hif1an<em1(IMPC)Mbp>
- Krtap9-3: Krtap9-3<em1(IMPC)Bay>/Krtap9-3<em1(IMPC)Bay>
- Degs1: Degs1<Gt(OST368559)Lex>/Degs1<Gt(OST368559)Lex> PMID:17339025
- Fanci: Fanci<tm1a(EUCOMM)Wtsi>/Fanci<tm1a(EUCOMM)Wtsi>
- Abhd16a: Abhd16a<tm1a(EUCOMM)Wtsi>/Abhd16a<tm1a(EUCOMM)Wtsi>
- Ckap4: Ckap4<tm1b(EUCOMM)Hmgu>/Ckap4<tm1b(EUCOMM)Hmgu>
- Tbx3: Tbx3<tm2.1Moon>/Tbx3<tm2.1Moon> PMID:22203979
- Wbp11: Wbp11<em1Gcha>/Wbp11<+> PMID:33276377
- Slc25a47: Slc25a47<tm1b(EUCOMM)Hmgu>/Slc25a47<tm1b(EUCOMM)Hmgu>
- Tox3: Tox3<tm1b(KOMP)Mbp>/Tox3<tm1b(KOMP)Mbp>
- Ptprd: Ptprd<tm2a(KOMP)Wtsi>/Ptprd<tm2a(KOMP)Wtsi>
- Barx2: Barx2<tm1b(EUCOMM)Hmgu>/Barx2<tm1b(EUCOMM)Hmgu>
- Slc20a2: Slc20a2<tm1b(EUCOMM)Wtsi>/Slc20a2<tm1b(EUCOMM)Wtsi>
- Flnb: Flnb<skm2>/Flnb<skm2> PMID:23979929; Flnb<tm1Vshn>/Flnb<tm1Vshn> PMID:17510210
- Psors1c2: Psors1c2<em1(IMPC)Hmgu>/Psors1c2<em1(IMPC)Hmgu>
- Midn: Midn<em1(IMPC)Bay>/Midn<em1(IMPC)Bay>
- Rbm26 (RNA binding motif protein 26): Rbm26<tm1b(KOMP)Mbp>/Rbm26<tm1b(KOMP)Mbp>
- Nr1d2: Nr1d2<tm1Dgen>/Nr1d2<tm1Dgen>
- Hspb8: Hspb8<em1(IMPC)J>/Hspb8<em1(IMPC)J>
- Dnmt3a (DNA methyltransferase 3A): Dnmt3a<tm1b(KOMP)Wtsi>/Dnmt3a<tm1b(KOMP)Wtsi>
- Cdk17: Cdk17<em1(IMPC)J>/Cdk17<em1(IMPC)J>
- Tmem131l: Tmem131l<em1(IMPC)J>/Tmem131l<em1(IMPC)J>
- Slc24a4: Slc24a4<tm1b(KOMP)Wtsi>/Slc24a4<tm1b(KOMP)Wtsi>
- Nedd4l: Nedd4l<tm1b(KOMP)Wtsi>/Nedd4l<tm1b(KOMP)Wtsi>
- Il4i1 (interleukin 4 induced 1): Il4i1<tm1b(EUCOMM)Wtsi>/Il4i1<tm1b(EUCOMM)Wtsi>
- Snorc: Snorc<tm1Lex>/Snorc<tm1Lex>
- Dkk4: Dkk4<tm1.1(KOMP)Vlcg>/Dkk4<tm1.1(KOMP)Vlcg>
- Zfp706: Zfp706<em1(IMPC)J>/Zfp706<em1(IMPC)J>
- Becn2: Becn2<tm1.1Blev>/Becn2<tm1.1Blev> PMID:23954414
- Syp: Syp<em1(IMPC)Bay>/Syp<em1(IMPC)Bay>
- Lama4: Lama4<tm1.1(KOMP)Vlcg>/Lama4<tm1.1(KOMP)Vlcg>
- Rundc1: Rundc1<tm1b(EUCOMM)Wtsi>/Rundc1<tm1b(EUCOMM)Wtsi>
- Ddx39b: Ddx39b<em1Cya>/Ddx39b<em1Cya> PMID:32989256
- Zfp827 (zinc finger protein 827): Zfp827<em1(IMPC)J>/Zfp827<em1(IMPC)J>
- Zfp160: Zfp160<tm1b(EUCOMM)Wtsi>/Zfp160<tm1b(EUCOMM)Wtsi>
- Scfd2: Scfd2<em1(IMPC)J>/Scfd2<em1(IMPC)J>
- Svil: Svil<em1(IMPC)Bay>/Svil<em1(IMPC)Bay>
- Laptm4b (lysosomal-associated protein transmembrane 4B): Laptm4b<tm1e.1(KOMP)Wtsi>/Laptm4b<tm1e.1(KOMP)Wtsi>
- Ube3b: Ube3b<Gt(RRJ142)Byg>/Ube3b<Gt(RRJ142)Byg> PMID:23200864
- Uhrf2: Uhrf2<tm1b(EUCOMM)Wtsi>/Uhrf2<tm1b(EUCOMM)Wtsi>
- Akap10: Akap10<tm1.1(KOMP)Vlcg>/Akap10<tm1.1(KOMP)Vlcg>
- Cep295: Cep295<em1(IMPC)Bay>/Cep295<em1(IMPC)Bay>
- Tbr1: Tbr1<tm1.1(KOMP)Mbp>/Tbr1<tm1.1(KOMP)Mbp>
- Pou1f1: Pou1f1<em1(IMPC)Bay>/Pou1f1<em1(IMPC)Bay>
- Cant1: Cant1<tm1b(EUCOMM)Hmgu>/Cant1<tm1b(EUCOMM)Hmgu>
- Vangl1: Vangl1<tm1e(KOMP)Wtsi>/Vangl1<tm1e(KOMP)Wtsi> PMID:25340873
- Nucks1: Nucks1<tm1b(EUCOMM)Hmgu>/Nucks1<tm1b(EUCOMM)Hmgu>
- Tprg1: Tprg1<em1(IMPC)Mbp>/Tprg1<em1(IMPC)Mbp>
- Tmtc3: Tmtc3<tm1b(EUCOMM)Wtsi>/Tmtc3<tm1b(EUCOMM)Wtsi>
- Abca8a: Abca8a<em1(IMPC)J>/Abca8a<em1(IMPC)J>
- Brms1: Brms1<tm1.1(KOMP)Vlcg>/Brms1<tm1.1(KOMP)Vlcg>
- Tmem170b: Tmem170b<em1(IMPC)Kmpc>/Tmem170b<em1(IMPC)Kmpc>
- Asap1: Asap1<em1(IMPC)Wtsi>/Asap1<em1(IMPC)Wtsi>
- Zfp445: Zfp445<tm1b(EUCOMM)Hmgu>/Zfp445<tm1b(EUCOMM)Hmgu>
- Etv6 (ets variant 6): Etv6<tm1.1(RUNX1,hsb5)Lvdw>/Etv6<+> PMID:21628403
- Ap2a2: Ap2a2<em1(IMPC)Wtsi>/Ap2a2<em1(IMPC)Wtsi>
- Odad1: Odad1<tm2b(EUCOMM)Wtsi>/Odad1<tm2b(EUCOMM)Wtsi>
- Bcat2: Bcat2<m1Ytc>/Bcat2<m1Ytc> PMID:14755340
- Aimp1: Aimp1<em1(IMPC)Tcp>/Aimp1<em1(IMPC)Tcp>
- Fam13b: Fam13b<tm1b(EUCOMM)Wtsi>/Fam13b<tm1b(EUCOMM)Wtsi>
- Dux: Dux<em1Ditr>/Dux<em1Ditr> PMID:31806660
- Smarcad1: Smarcad1<tm1b(EUCOMM)Hmgu>/Smarcad1<tm1b(EUCOMM)Hmgu>
- Xpnpep1: Xpnpep1<tm1a(KOMP)Wtsi>/Xpnpep1<tm1a(KOMP)Wtsi>
- Speer4f1: Speer4f1<em1(IMPC)Mbp>/Speer4f1<em1(IMPC)Mbp>
- Hecw2: Hecw2<tm1a(EUCOMM)Wtsi>/Hecw2<tm1a(EUCOMM)Wtsi>
- Kdelr2: Kdelr2<em1(IMPC)Bay>/Kdelr2<em1(IMPC)Bay>
- Opa3: Opa3<m1Votr>/Opa3<m1Votr> PMID:18222992
- Pawr: Pawr<tm1b(EUCOMM)Wtsi>/Pawr<tm1b(EUCOMM)Wtsi>
- Man1b1: Man1b1<em1(IMPC)Bay>/Man1b1<em1(IMPC)Bay>
- Arhgap19: Arhgap19<tm1b(KOMP)Wtsi>/Arhgap19<tm1b(KOMP)Wtsi>
- Aldh4a1 (aldehyde dehydrogenase 4 family, member A1): Aldh4a1<em1(IMPC)Bay>/Aldh4a1<em1(IMPC)Bay>
- Snx19: Snx19<em1(IMPC)Bay>/Snx19<em1(IMPC)Bay>
- Nphp3: Nphp3<em1(IMPC)J>/Nphp3<em1(IMPC)J>
- Saa3 (serum amyloid A 3): Saa3<tm1.1(KOMP)Vlcg>/Saa3<tm1.1(KOMP)Vlcg>
- Cacng2 (calcium channel, voltage-dependent, gamma subunit 2): Cacng2<tm1b(KOMP)Mbp>/Cacng2<tm1b(KOMP)Mbp>
- Smarcd2: Smarcd2<tm1.1(KOMP)Vlcg>/Smarcd2<tm1.1(KOMP)Vlcg>
- Hivep1: Hivep1<tm1(KOMP)Mbp>/Hivep1<tm1(KOMP)Mbp>
- Armc7: Armc7<tm1.1(KOMP)Wtsi>/Armc7<tm1.1(KOMP)Wtsi>
- Lpar4: Lpar4<tm1Sati>/Y PMID:20713964; Lpar4<tm1Sati>/Lpar4<tm1Sati> PMID:20713964
- Lman1: Lman1<Gt(XST010)Byg>/Lman1<Gt(XST010)Byg> PMID:21795745
- Pan3: Pan3<em1(IMPC)Tcp>/Pan3<em1(IMPC)Tcp>
- Akap9: Akap9<tm1a(KOMP)Wtsi>/Akap9<tm1a(KOMP)Wtsi>
- Sox18: Sox18<Ra>/Sox18<Ra>
- Egr1: Egr1<tm1b(NCOM)Mfgc>/Egr1<tm1b(NCOM)Mfgc>
- Galnt1: Galnt1<tm1.1Jxm>/Galnt1<tm1.1Jxm> PMID:25615642
- Lypd3 (Ly6/Plaur domain containing 3): Lypd3<tm1.1(KOMP)Vlcg>/Lypd3<tm1.1(KOMP)Vlcg>
- Phkg2: Phkg2<tm1.1(KOMP)Vlcg>/Phkg2<tm1.1(KOMP)Vlcg>
- Rfx7: Rfx7<tm2b(EUCOMM)Hmgu>/Rfx7<tm2b(EUCOMM)Hmgu>; Rfx7<tm1.2Ggaur>/Rfx7<tm1.2Ggaur> PMID:29967452
- Trmt1: Trmt1<tm1b(EUCOMM)Hmgu>/Trmt1<tm1b(EUCOMM)Hmgu>
- Chst5: Chst5<tm1b(EUCOMM)Wtsi>/Chst5<tm1b(EUCOMM)Wtsi>
- Cnr1: Cnr1<tm1.1(KOMP)Vlcg>/Cnr1<tm1.1(KOMP)Vlcg>
- Krt5: Krt5<tm1.1(KOMP)Vlcg>/Krt5<tm1.1(KOMP)Vlcg>
- Emc7: Emc7<tm1b(KOMP)Mbp>/Emc7<tm1b(KOMP)Mbp>
- Spats2: Spats2<em1(IMPC)J>/Spats2<em1(IMPC)J>
- Rdx: Rdx<tm1.1(KOMP)Vlcg>/Rdx<tm1.1(KOMP)Vlcg>
- Dscc1: Dscc1<tm1a(KOMP)Wtsi>/Dscc1<tm1a(KOMP)Wtsi>
- Gigyf1: Gigyf1<em1(IMPC)Bay>/Gigyf1<em1(IMPC)Bay>
- Celsr1: Celsr1<em1(IMPC)Mbp>/Celsr1<em1(IMPC)Mbp>
- Tcf4: Tcf4<tm1a(EUCOMM)Wtsi>/Tcf4<tm1a(EUCOMM)Wtsi>
- Necap1: Necap1<em1(IMPC)Bay>/Necap1<em1(IMPC)Bay>
- Bcl9l: Bcl9l<em1(IMPC)Bay>/Bcl9l<em1(IMPC)Bay>
- Ltbp3: Ltbp3<blfc>/Ltbp3<blfc>
- Col1a1: Col1a1<tm2.1Bst>/Col1a1<tm2.1Bst> PMID:11705995
- Ikbkb: Ikbkb<tm1a(EUCOMM)Wtsi>/Ikbkb<tm1a(EUCOMM)Wtsi>
- Nxn: Nxn<tm1a(EUCOMM)Wtsi>/Nxn<tm1a(EUCOMM)Wtsi>
- Nfkb1: Nfkb1<tm1Brv>/Nfkb1<tm1Brv> PMID:9529315
- Xist: Tsix/Xist<tm3Sado>/Xist<+> PMID:18057104
- twit: twit/twit
- Hace1: Hace1<tm1b(KOMP)Wtsi>/Hace1<tm1b(KOMP)Wtsi>
- Acvr2b (activin receptor IIB): Acvr2b<tm1.1(KOMP)Vlcg>/Acvr2b<tm1.1(KOMP)Vlcg>
- Tmeff2: Tmeff2<em1(IMPC)Hmgu>/Tmeff2<em1(IMPC)Hmgu>
- Dync1li1: Dync1li1<em1(IMPC)Tcp>/Dync1li1<em1(IMPC)Tcp>
- Gnb5: Gnb5<tm1.1(KOMP)Vlcg>/Gnb5<tm1.1(KOMP)Vlcg>
- Raph1: Raph1<tm1b(EUCOMM)Wtsi>/Raph1<tm1b(EUCOMM)Wtsi>
- Fras1: Fras1<em1(IMPC)Ccpcz>/Fras1<em1(IMPC)Ccpcz>
- Eri2: Eri2<em1(IMPC)Bay>/Eri2<em1(IMPC)Bay>
- Zic3: Zic3<tm1Bca>/Y PMID:23184148; Zic3<tm1Bca>/Zic3<tm1Bca> PMID:23184148
- D630023F18Rik: D630023F18Rik<tm1b(KOMP)Wtsi>/D630023F18Rik<tm1b(KOMP)Wtsi>
- Limch1: Limch1<tm1b(EUCOMM)Hmgu>/Limch1<tm1b(EUCOMM)Hmgu>
- Tle1: Tle1<em1(IMPC)Hmgu>/Tle1<em1(IMPC)Hmgu>
- Actn4: Actn4<tm1a(EUCOMM)Wtsi>/Actn4<tm1a(EUCOMM)Wtsi>
- Ivns1abp: Ivns1abp<tm1Htno>/Ivns1abp<tm1Htno> PMID:15485691
- Grcc10: Grcc10<tm1.1(KOMP)Vlcg>/Grcc10<tm1.1(KOMP)Vlcg>
- Exoc6: Exoc6<hbd>/Exoc6<hbd> PMID:4596202; Exoc6<tm1b(EUCOMM)Wtsi>/Exoc6<tm1b(EUCOMM)Wtsi>
- Zfp592: Zfp592<em1(IMPC)Bay>/Zfp592<em1(IMPC)Bay>
- Ubxn2a: Ubxn2a<tm1b(EUCOMM)Hmgu>/Ubxn2a<tm1b(EUCOMM)Hmgu>
- Adgra1: Adgra1<em1(IMPC)J>/Adgra1<em1(IMPC)J>
- Cacna1b: Cacna1b<tm1Ttan>/Cacna1b<tm1Ttan> PMID:11350923
- Arid4a: Arid4a<tm1a(EUCOMM)Wtsi>/Arid4a<tm1a(EUCOMM)Wtsi>
- Actl6b (actin-like 6B): Actl6b<em1(IMPC)J>/Actl6b<em1(IMPC)J>
- Prl3d1: Prl3d1<em1(IMPC)Bay>/Prl3d1<em1(IMPC)Bay>
- Vps54: Vps54<em1(IMPC)Bay>/Vps54<em1(IMPC)Bay>
- Cyp21a1: Cyp21a1<em1(IMPC)Tcp>/Cyp21a1<em1(IMPC)Tcp>
- Jam3: Jam3<tm1.2Chav>/Jam3<tm1.2Chav> PMID:21593193; Jam3<tm1.1(KOMP)Vlcg>/Jam3<tm1.1(KOMP)Vlcg>
- P2rx5 (purinergic receptor P2X, ligand-gated ion channel, 5): P2rx5<tm1b(EUCOMM)Hmgu>/P2rx5<tm1b(EUCOMM)Hmgu>
- Ccdc92: Ccdc92<tm1b(KOMP)Mbp>/Ccdc92<tm1b(KOMP)Mbp>
- Ebf1: Ebf1<em1(IMPC)Mbp>/Ebf1<em1(IMPC)Mbp>
- Gpx7 (glutathione peroxidase 7): Gpx7<tm1.1(KOMP)Vlcg>/Gpx7<tm1.1(KOMP)Vlcg>
- Ino80d: Ino80d<tm1b(EUCOMM)Wtsi>/Ino80d<tm1b(EUCOMM)Wtsi>
- Ptpn18: Ptpn18<em1(IMPC)J>/Ptpn18<em1(IMPC)J>
- Twist2: Twist2<tm1.1(KOMP)Vlcg>/Twist2<tm1.1(KOMP)Vlcg>
- Ankrd10 (ankyrin repeat domain 10): Ankrd10<tm2b(EUCOMM)Hmgu>/Ankrd10<tm2b(EUCOMM)Hmgu>
- Tmem222: Tmem222<tm1b(KOMP)Mbp>/Tmem222<tm1b(KOMP)Mbp>
- Kcnq2: Kcnq2<tm1Dgen>/Kcnq2<tm1Dgen>
- Pnpla1: Pnpla1<tm1b(KOMP)Wtsi>/Pnpla1<tm1b(KOMP)Wtsi>
- Mmachc: Mmachc<tm1.1(NCOM)Mfgc>/Mmachc<tm1.1(NCOM)Mfgc>
- Cpsf3: Cpsf3<tm1b(EUCOMM)Wtsi>/Cpsf3<tm1b(EUCOMM)Wtsi>
- Zfp654: Zfp654<em1(IMPC)Bay>/Zfp654<em1(IMPC)Bay>
- Grem2 (gremlin 2, DAN family BMP antagonist): Grem2<em1(IMPC)Bay>/Grem2<em1(IMPC)Bay>
- Fxyd7: Fxyd7<tm1b(KOMP)Wtsi>/Fxyd7<tm1b(KOMP)Wtsi>
- Wwtr1: Wwtr1<tm1Whun>/Wwtr1<tm1Whun> PMID:17251353
- Htr4: Htr4<tm1Comp>/Htr4<tm1Comp> PMID:14724239
- Nrg1: Nrg1<m1Yzcm>/Nrg1<m1Yzcm> PMID:21949880
- Nr1d1: Nr1d1<tm1.1(KOMP)Vlcg>/Nr1d1<tm1.1(KOMP)Vlcg>
- Sap30: Sap30<em1(IMPC)J>/Sap30<em1(IMPC)J>
- Lbr: Lbr<em1(IMPC)Tcp>/Lbr<em1(IMPC)Tcp>
- Nipbl: Nipbl<Gt(EUCE313f02)Hmgu>/Nipbl<+> PMID:27606604; Nipbl<Gt(EUCE313f02)1.2Hmgu>/Nipbl<+> PMID:27606604
- Zyg11b: Zyg11b<em1(IMPC)J>/Zyg11b<em1(IMPC)J>
- Prkd3: Prkd3<tm1b(EUCOMM)Wtsi>/Prkd3<tm1b(EUCOMM)Wtsi>
- Nanp: Nanp<em1(IMPC)Bay>/Nanp<em1(IMPC)Bay>
- Abi3bp: Abi3bp<tm1e.1(KOMP)Mbp>/Abi3bp<tm1e.1(KOMP)Mbp>
- Cwc27: Cwc27<tm1b(KOMP)Wtsi>/Cwc27<tm1b(KOMP)Wtsi>; Cwc27<tm1Lex>/Cwc27<tm1Lex>
- Dst: Dst<tm1b(EUCOMM)Wtsi>/Dst<tm1b(EUCOMM)Wtsi>
- Pcsk2: Pcsk2<em1(IMPC)H>/Pcsk2<em1(IMPC)H>
- Aldh3b1: Aldh3b1<tm1b(EUCOMM)Wtsi>/Aldh3b1<tm1b(EUCOMM)Wtsi>
- Saysd1: Saysd1<em1(IMPC)J>/Saysd1<em1(IMPC)J>
- Zbed6: Zbed6<em1(IMPC)J>/Zbed6<em1(IMPC)J>
- Fbxl16: Fbxl16<tm1b(KOMP)Wtsi>/Fbxl16<tm1b(KOMP)Wtsi>
- Dnajc16: Dnajc16<tm1.1(KOMP)Vlcg>/Dnajc16<tm1.1(KOMP)Vlcg>
- 1700003F12Rik: 1700003F12Rik<tm1.1(KOMP)Vlcg>/1700003F12Rik<tm1.1(KOMP)Vlcg>
- Lrrc4b: Lrrc4b<tm1Lex>/Lrrc4b<tm1Lex> PMID:31166939; Lrrc4b<em1(IMPC)J>/Lrrc4b<em1(IMPC)J>
- Wdsub1: Wdsub1<tm1b(EUCOMM)Wtsi>/Wdsub1<tm1b(EUCOMM)Wtsi>
- Hsp90aa1: Hsp90aa1<tm1.1Udon>/Hsp90aa1<tm1.1Udon> PMID:23213375
- Trappc8 (trafficking protein particle complex 8): Trappc8<em1(IMPC)Tcp>/Trappc8<em1(IMPC)Tcp>
- Stk38: Stk38<tm1b(KOMP)Wtsi>/Stk38<tm1b(KOMP)Wtsi>
- Slc6a7 (solute carrier family 6 (neurotransmitter transporter, L-proline), member 7): Slc6a7<em1(IMPC)J>/Slc6a7<em1(IMPC)J>
- Igf2bp1 (insulin-like growth factor 2 mRNA binding protein 1): Igf2bp1<Gt(OST33739)Lex>/Igf2bp1<Gt(OST33739)Lex>
- Bcl7b (B cell CLL/lymphoma 7B): Bcl7b<tm1b(EUCOMM)Wtsi>/Bcl7b<tm1b(EUCOMM)Wtsi>
- Ttc28: Ttc28<tm1b(EUCOMM)Hmgu>/Ttc28<tm1b(EUCOMM)Hmgu>
- Xpo4 (exportin 4): Xpo4<em1(IMPC)Tcp>/Xpo4<em1(IMPC)Tcp>
- Tsix (X (inactive)-specific transcript, opposite strand): Tsix/Xist<tm3Sado>/Tsix<+> PMID:18057104
- Robo4: Robo4<tm1.1(KOMP)Vlcg>/Robo4<tm1.1(KOMP)Vlcg>
- Arhgef18: Arhgef18<Gt(OSTGST002860)Lex>/Arhgef18<Gt(OSTGST002860)Lex>
- Cdc42bpb: Cdc42bpb<em1(IMPC)J>/Cdc42bpb<em1(IMPC)J>
- Atp8b3: Atp8b3<em1(IMPC)Hmgu>/Atp8b3<em1(IMPC)Hmgu>
- Klhl21: Klhl21<tm1a(KOMP)Wtsi>/Klhl21<tm1a(KOMP)Wtsi>
- Katnal1: Katnal1<em1(IMPC)Tcp>/Katnal1<em1(IMPC)Tcp>
- Aldob: Aldob<tm2b(EUCOMM)Wtsi>/Aldob<tm2b(EUCOMM)Wtsi>
- Gpsm2: Gpsm2<tm1b(EUCOMM)Wtsi>/Gpsm2<tm1b(EUCOMM)Wtsi>
- Clasp1: Clasp1<em1(IMPC)Mbp>/Clasp1<em1(IMPC)Mbp>
- Bcl7a: Bcl7a<tm1.1Ban>/Bcl7a<tm1.1Ban> PMID:29213114
- Syt1: Syt1<tm1a(EUCOMM)Wtsi>/Syt1<tm1a(EUCOMM)Wtsi>
- Kdm4b: Kdm4b<tm1a(EUCOMM)Wtsi>/Kdm4b<tm1a(EUCOMM)Wtsi> PMID:33232677
- Tbc1d7: Tbc1d7<em1(IMPC)Bay>/Tbc1d7<em1(IMPC)Bay>
- Cavin1: Cavin1<tm1Pfp>/Cavin1<tm1Pfp> PMID:23652019
- Fxn: Fxn<em8Lutzy>/Fxn<em8Lutzy> PMID:32586831
- cod: cod/cod
- Srsf4: Srsf4<tm1a(EUCOMM)Wtsi>/Srsf4<tm1a(EUCOMM)Wtsi>
- Gck: Gck<em1(IMPC)H>/Gck<em1(IMPC)H>
- Ewsr1: Ewsr1<tm1Sblee>/Ewsr1<tm1Sblee> PMID:17415412
- Ube2b: Ube2b<tm1b(EUCOMM)Wtsi>/Ube2b<tm1b(EUCOMM)Wtsi>
- M6pr: M6pr<tm1Psa>/M6pr<tm1Psa> PMID:8262064
- S100a6: S100a6<tm1b(KOMP)Wtsi>/S100a6<tm1b(KOMP)Wtsi>
- Cntn1 (contactin 1): Cntn1<m1J>/Cntn1<m1J> PMID:22242131
- B4galnt4 (beta-1,4-N-acetyl-galactosaminyl transferase 4): B4galnt4<em1(IMPC)J>/B4galnt4<+>
- Gnptab: Gnptab<em1(IMPC)Mbp>/Gnptab<em1(IMPC)Mbp>
- Lima1: Lima1<tm1b(KOMP)Wtsi>/Lima1<tm1b(KOMP)Wtsi>
- Niban2: Niban2<em1(IMPC)J>/Niban2<em1(IMPC)J>
- Rif1: Rif1<Gt(XT0278)Wtsi>/Rif1<Gt(XT0278)Wtsi> PMID:23333305
- Zfp346: Zfp346<tm1.1(KOMP)Vlcg>/Zfp346<tm1.1(KOMP)Vlcg>
- Rala: Rala<tm1a(EUCOMM)Wtsi>/Rala<tm1a(EUCOMM)Wtsi>
- Itm2c: Itm2c<tm1b(EUCOMM)Wtsi>/Itm2c<tm1b(EUCOMM)Wtsi>
- Cbx5: Cbx5<Gt(ROSA)11Sor>/Cbx5<Gt(ROSA)11Sor> PMID:22670227
- Abcb11: Abcb11<tm1b(EUCOMM)Hmgu>/Abcb11<tm1b(EUCOMM)Hmgu>
- Cd68: Cd68<em1(IMPC)Bay>/Cd68<em1(IMPC)Bay>
- Prss45: Prss45<em1(IMPC)Bay>/Prss45<em1(IMPC)Bay>
- Snai2: Snai2<tm1.1(KOMP)Vlcg>/Snai2<tm1.1(KOMP)Vlcg>
- Dnah5: Dnah5<tm1b(KOMP)Wtsi>/Dnah5<tm1b(KOMP)Wtsi>
- Brd3: Brd3<em1(IMPC)J>/Brd3<em1(IMPC)J>
- Dact2: Dact2<tm1b(EUCOMM)Wtsi>/Dact2<tm1b(EUCOMM)Wtsi>
- Tnrc6b: Tnrc6b<Gt(IST12075C8)Tigm>/Tnrc6b<Gt(IST12075C8)Tigm> PMID:28811219
- Skida1: Skida1<tm1(KOMP)Wtsi>/Skida1<tm1(KOMP)Wtsi>; Skida1<tm1.1(KOMP)Wtsi>/Skida1<tm1.1(KOMP)Wtsi>
- Lsm1: Lsm1<tm1b(EUCOMM)Hmgu>/Lsm1<tm1b(EUCOMM)Hmgu>
- Tmco6: Tmco6<tm1.1(KOMP)Vlcg>/Tmco6<tm1.1(KOMP)Vlcg>
- Padi2: Padi2<tm1b(KOMP)Wtsi>/Padi2<tm1b(KOMP)Wtsi>
- Fmnl3: Fmnl3<tm1b(KOMP)Wtsi>/Fmnl3<tm1b(KOMP)Wtsi>
- Hmmr: Hmmr<tm1b(EUCOMM)Hmgu>/Hmmr<tm1b(EUCOMM)Hmgu>
- Slc12a7: Slc12a7<em1(IMPC)Bay>/Slc12a7<em1(IMPC)Bay>
- Traf6: Traf6<tm1Jino>/Traf6<tm1Jino> PMID:10421844
- Ubr5: Ubr5<em1Mem>/Ubr5<em1Mem> PMID:32876667; Ubr5<em2Mem>/Ubr5<em2Mem> PMID:32876667
- Agps: Agps<bs2>/Agps<bs2> PMID:21353609
- Arhgef1: Arhgef1<tm1a(EUCOMM)Wtsi>/Arhgef1<tm1a(EUCOMM)Wtsi>
- Rpusd3: Rpusd3<em1(IMPC)Bay>/Rpusd3<em1(IMPC)Bay>
- Odad3: Odad3<tm1b(EUCOMM)Hmgu>/Odad3<tm1b(EUCOMM)Hmgu>
- Cep55: Cep55<em1(IMPC)Tcp>/Cep55<em1(IMPC)Tcp>
- Cap2: Cap2<tm1b(EUCOMM)Wtsi>/Cap2<tm1b(EUCOMM)Wtsi>
- Atp7a: Atp7a<Mo-ml>/Y
- Dnaaf1: Dnaaf1<em1(IMPC)J>/Dnaaf1<em1(IMPC)J>
- Tbx15: Tbx15<de>/Tbx15<de> PMID:13654621
- Ank1: Ank1<nb>/Ank1<nb> PMID:6763106
- Lcorl: Lcorl<em1(IMPC)J>/Lcorl<em1(IMPC)J>
- Adamts1: Adamts1<em1(IMPC)Mbp>/Adamts1<em1(IMPC)Mbp>
- Ampd1: Ampd1<tm1b(KOMP)Wtsi>/Ampd1<tm1b(KOMP)Wtsi>
- Adam23: Adam23<tm1b(EUCOMM)Hmgu>/Adam23<tm1b(EUCOMM)Hmgu>
- Zswim6: Zswim6<em1(IMPC)J>/Zswim6<em1(IMPC)J>
- Aoc1l1: Aoc1l1<tm1.1(KOMP)Vlcg>/Aoc1l1<tm1.1(KOMP)Vlcg>
- Gorasp1: Gorasp1<tm1b(KOMP)Wtsi>/Gorasp1<tm1b(KOMP)Wtsi>
- Ncoa2: Ncoa2<em1(IMPC)Mbp>/Ncoa2<em1(IMPC)Mbp>
- Glt8d2: Glt8d2<tm1a(KOMP)Wtsi>/Glt8d2<tm1a(KOMP)Wtsi>; Glt8d2<tm1Lex>/Glt8d2<tm1Lex>
- Ano6: Ano6<em3(IMPC)Tcp>/Ano6<em3(IMPC)Tcp>
- Ffar1: Ffar1<tm1.1(KOMP)Vlcg>/Ffar1<tm1.1(KOMP)Vlcg>
- Tnfrsf11b: Tnfrsf11b<em1(IMPC)Mbp>/Tnfrsf11b<em1(IMPC)Mbp>
- Chd1l: Chd1l<Gt(E305F08)Wrst>/Chd1l<Gt(E305F08)Wrst> PMID:33333017
- Fcer1g: Fcer1g<tm1b(KOMP)Wtsi>/Fcer1g<tm1b(KOMP)Wtsi>
- Masp1: Masp1<tm1.1(KOMP)Vlcg>/Masp1<tm1.1(KOMP)Vlcg>
- Micu1: Micu1<tm1bNarl>/Micu1<tm1bNarl>
- Cenpt: Cenpt<em1(IMPC)Bay>/Cenpt<em1(IMPC)Bay>
- Thbd: Thbd<tm1(THBD)Sltz>/Thbd<tm1(THBD)Sltz> PMID:21885846; Thbd<tm1.1(THBD)Sltz>/Thbd<tm1.1(THBD)Sltz> PMID:21885846
- Dmd: Dmd<mdx-3Cv>/Dmd<mdx-3Cv> PMID:8099842; Dmd<mdx-3Cv>/Y PMID:8099842
- snol: snol/snol
- Nsd3: Nsd3<tm1b(EUCOMM)Hmgu>/Nsd3<tm1b(EUCOMM)Hmgu>
- Atp8b2 (ATPase, class I, type 8B, member 2): Atp8b2<tm1a(KOMP)Wtsi>/Atp8b2<tm1a(KOMP)Wtsi>

Identifier: MP:0011110
Synonyms: partial preweaning lethality
Parent terms: is a preweaning lethality
Child terms with annotated genes: prenatal lethality, incomplete penetrance (763); lethality during fetal growth through weaning, incomplete penetrance (1182)
